doxorubicin
Homo sapiens, DSigDB

Evidence: approved drug, ChEMBL activity

Targets (8):
- ABCC3 (ATP binding cassette subfamily C member 3)
- CYP1A2 (cytochrome P450 family 1 subfamily A member 2)
- CYP2C19 (cytochrome P450 family 2 subfamily C member 19)
- CYP2C9 (cytochrome P450 family 2 subfamily C member 9)
- CYP2D6 (cytochrome P450 family 2 subfamily D member 6 (gene/pseudogene))
- POLK (DNA polymerase kappa): Potency 26679.5 nM
- TOP1 (DNA topoisomerase I)
- TOP2A (DNA topoisomerase II alpha)
